# familial cutaneous telangiectasia and oropharyngeal predisposition cancer syndrome

Organism: Homo sapiens
Source: GenCC gene-disease validity submissions

Genes (1):
- ATR (ATR checkpoint kinase): moderate (autosomal dominant, Genomics England PanelApp); limited (unknown, Labcorp Genetics (formerly Invitae)) PMID:601215 PMID:10691732; supportive (autosomal dominant, Orphanet) PMID:22341969

Identifier: MONDO:0013806
